Rnf2 (ring finger protein 2)
Mus musculus, RegNetwork

Targets (143):
A3galt2, Actb, Actbl2, Actg1, Actl6a, Ash2l, Atf7ip, Atoh1, Bap1, Bcor, Bmi1, Brd8, Cbfb, Cbx2, Cbx3, Cbx4, Cbx6, Cbx7, Cbx8, Ccnc, Cdc73, Cdx2, Cenpv, Chd8, Coil,
Csnk2a1, Csnk2a2, Csnk2b, Ctbp2, Dcaf7, Dmap1, E2f6, Ehmt1, Emsy, Ep400, Epc1, Epc2, Esrrb, Ezh1, Ezh2, Gata4, H2ac25, Hdac2, Hmg20a, Hmg20b, Hp1bp3, Hspa8, Kat8, Kdm1a, Kdm2b,
Kdm6a, L3mbtl2, Lcp1, Mapkapk2, Matr3, Max, Mbtd1, Mcrs1, Med14, Med15, Med17, Med23, Med24, Med4, Mga, Mll2, Mllt1, Morf4l1, Mph1, Mrgbp, Msx1, Mta1, Mybbp1a, Nanog, Ncoa6,
Nkx2-2, Npm2, Ogt, Pagr1a, Palld, Pax3, Paxip1, Pcgf1, Pcgf2, Pcgf3, Pcgf5, Pcgf6, Pelp1, Phc1, Phc2, Phc3, Phf14, Phf21a, Polr2a, Pot1a, Pou5f1, Ppp2ca, Prpf31, Pzp2, Rbbp4,
Rbbp5, Rbbp7, Rbm39, Rfx1, Ring1, Rnf2, Rnpc3, Runx1, Ruvbl1, Ruvbl2, Rybp, Sall4, Scmh1, Senp3, Setdb1, Sf3b1, Sgo2a, Skp1, Smarca5, Smarcb1, Spata24, Suz12, Taf1, Taf15, Taf4,
Taf6, Taf7, Taf9, Tbl1xr1, Tfcp2l1, Tfdp1, Thoc6, Tox4, Trrap, Usp7, Wdr18, Wdr5, Xrcc5, Yaf2, Yy1, Zbtb33, Zfp42, Zfp687
